# lymphopenia

Organism: Homo sapiens
Source: Rat Genome Database disease ontology annotations
Evidence codes: EXP inferred from experiment; IAGP association of genotype and phenotype; IEP expression pattern; ISO sequence orthology

A leukopenia that is the condition of having an abnormally low level of lymphocytes in the blood.

Genes annotated directly (27):
- ADA (adenosine deaminase): ISO PMID:9478961
- ATG5 (autophagy related 5): EXP from CTD PMID:26568842
- ATG7 (autophagy related 7): EXP from CTD PMID:26568842
- CBL (Cbl proto-oncogene): onset, ISO PMID:20404156
- CCL28 (C-C motif chemokine ligand 28): ISO PMID:19393265
- CD28 (CD28 molecule): ISO PMID:12750179
- CRP (C-reactive protein): IAGP PMID:17596285
- CSF1R (colony stimulating factor 1 receptor): ISO PMID:30249809
- DIAPH1 (diaphanous related formin 1): IAGP from ClinVar
- DKC1 (dyskerin pseudouridine synthase 1): ISO PMID:12522253
- DOCK8 (dedicator of cytokinesis 8): IAGP from ClinVar
- EDNRB (endothelin receptor type B): ISO PMID:22975636
- FCGR2A (Fc gamma receptor IIa): susceptibility, IAGP PMID:17596285
- FCGR3A (Fc gamma receptor IIIa): susceptibility, IAGP PMID:17596285
- GIMAP5 (GTPase, IMAP family member 5): ISO PMID:12097339
- HOXD13 (homeobox D13): EXP from CTD PMID:27725143
- IL1B (interleukin 1 beta): EXP from CTD PMID:1884014
- IL2RA (interleukin 2 receptor subunit alpha): IAGP PMID:9096364
- IL7 (interleukin 7): EXP from CTD PMID:17151827
- LBR (lamin B receptor): ISO PMID:22105998
- MYSM1 (Myb like, SWIRM and MPN domains 1): ISO PMID:22184403
- NUP98 (nucleoporin 98 and 96 precursor): EXP from CTD PMID:27725143
- PHIP (PHIP subunit of CUL4-Ring ligase complex): IAGP from ClinVar PMID:25741868
- RHOG (ras homolog family member G): IAGP from ClinVar PMID:9614181
- SLC34A1 (solute carrier family 34 member 1): IAGP from ClinVar PMID:25741868
- TNF (tumor necrosis factor): IEP PMID:2324681
- VAV1 (vav guanine nucleotide exchange factor 1): ISO PMID:10433093

Further genes annotated to more specific terms (11):
STAT5B, WAS, WRN, FOXN1, UNC119, WIPF1, FOXP3, THEMIS, WASHC4, MAGT1, RAG1

Identifier: DOID:614
Synonyms: DECREASED TOTAL LYMPHOCYTE COUNT; lymphocytopenia; lymphocytopenias; lymphopenias
Parent terms: is a primary immunodeficiency disease; is a leukopenia
Child terms with annotated genes: X-linked immunodeficiency with magnesium defect, Epstein-Barr virus infection, and neoplasia (1); T-Lymphocytopenia (5); Wiskott-Aldrich syndrome (5)
